Organism: Mus musculus
Source: Gene Ontology annotations
Aspect: biological process
Evidence codes: IBA biological aspect of ancestor; IEA electronic annotation; ISO sequence orthology; ISS sequence or structural similarity

Genes annotated directly (4):
- Ddx11 (DEAD/H box helicase 11): involved in, ISS
- Nol11 (nucleolar protein 11): involved in, ISS; ISO
- Pwp1 (PWP1 homolog, endonuclein): involved in, IBA; IEA; ISO
- Sirt7 (sirtuin 7): involved in, ISS; IEA; ISO

Genes annotated directly: involved in, IEA; ISO (7):
- Ippk (inositol 1,3,4,5,6-pentakisphosphate 2-kinase)
- Mars1 (methionine-tRNA synthetase 1)
- Mtor (mechanistic target of rapamycin kinase)
- Nucleolin (nucleolin multifunctional protein)
- Pih1d1 (PIH1 domain containing 1)
- Smarca4 (SWI/SNF related, matrix associated, actin dependent regulator of chromatin, subfamily a, member 4)
- Smarcb1 (SWI/SNF related BAF chromatin remodeling complex subunit B1)

GO term: positive regulation of transcription of nucleolar large rRNA by RNA polymerase I
Any process that activates or increases the frequency, rate or extent of transcription of nuclear large rRNA mediated by RNA polymerase I.
Identifier: GO:1901838
Synonyms: activation of transcription of nuclear rRNA large Pol I transcript; positive regulation of transcription of nuclear large rRNA transcript from RNA polymerase I promoter; positive regulation of transcription of nuclear rRNA large Pol I transcript; up regulation of transcription of nuclear large rRNA transcript from RNA polymerase I promoter; up regulation of transcription of nuclear rRNA large Pol I transcript; up-regulation of transcription of nuclear large rRNA transcript from RNA polymerase I promoter
Parent terms: is a positive regulation of transcription by RNA polymerase I; is a regulation of transcription of nucleolar large rRNA by RNA polymerase I
Regulates: positively regulates nucleolar large rRNA transcription by RNA polymerase I
